Gene list: PMC6330361-mmc3.xlsx-Thp Vs Th0 Unique Down At 72h-Proteins Detected As Differentially Expressed Between Th0 And Thp And Down-Regulated In Th0 When Compared To Thp At 72H Not Detected In 24H
Species: Homo sapiens
Database: Enrichr library Rummagene signatures
Study: PMC6330361
Set type: gene sets mined from supplementary tables of open-access papers
Resource: https://rummagene.com/

Labelled down (865):
HEXA, ZZEF1, BLOC1S4, ABRACL, TP53RK, RABIF, AMPD2, SP2, PAG1, MAGOH, ALOX5AP, GGACT, PRKDC, NDUFA7, UBE2F, IMPACT, ISOC2, CLEC2D, ZMYND11, ADSL, YLPM1, NIBAN2, TGFBR2, PGGT1B, RFX1,
COX5A, OPA1, POGLUT1, COX4I1, GANAB, SETD1A, H1-4, NFKB1, CWF19L1, PAFAH1B3, MAP2K4, VPS25, ARMC10, PRKAA1, RPRD1B, NDUFB1, RNF7, IARS2, PDXP, MLYCD, FCSK, CYC1, PLEKHO2, LSM7, FNBP1L,
TMPPE, HIBADH, SYNJ2, SUB1, OCIAD2, SEPTIN11, RAP2B, BRPF1, MAX, RAB5C, RELA, GLB1, CBR1, SUCLA2, SNX15, SLC25A11, RPA2, CYB5R1, TAF15, ACAD8, MYLK, HNRNPA2B1, TOP2B, TERF2, CBX1,
MFN2, LEMD2, TMEM263, GNA13, ACTB, UBE2G1, NCBP3, DIDO1, NAGK, SRP14, SUMO2, NNT, MTMR9, MRE11, ZNF24, NUTF2, SMARCAL1, NBAS, SLC41A3, TSNAX, TXNRD2, UBE2NL, OXSR1, VCPIP1, MEN1,
ARIH1, ZGPAT, ATP1B1, ATAD2B, ADPGK, GBE1, RASAL3, RSBN1, RCOR3, AGO3, SUCLG2, GFER, NDUFS3, NT5C2, PNKP, XIRP1, EXOG, NSD3, ELF1, ANK3, UTRN, ELMOD2, METTL14, RPA1, RPA3,
NFATC3, XPA, APRT, ARF5, UQCC4, AK3, ECI1, LCMT1, HMGN1, SS18, NDUFS2, ISCA2, WDR44, COQ6, DUSP3, NDUFA13, BRD4, BCAP31, ATE1, INPP5B, TAF2, MGST3, PRAF2, RFX5, PREP,
MBLAC2, FTL, BLOC1S1, SUDS3, NAP1L4, SVIL, PSMB8, ACAA2, CHMP6, PPIA, ACO2, NDUFA10, MOB4, ECH1, TMEM65, MYH11, TMED2, RBBP5, HEBP1, EBI3, USF2, H2AX, MARK2, MT-CO2, CSTB,
AGO2, LYSMD2, CCDC154, HSPB1, MT-CO3, HECTD3, ALDH4A1, MAN1C1, RAB22A, RNH1, APOOL, ATP5PO, RBMX, SMCHD1, SEC31A, MOB1A, PSME2, VAMP2, HNRNPD, CETN2, PRXL2B, SETMAR, BCL7C, MAU2, CYP20A1,
ITPR1, BLVRA, DIABLO, RIPK1, HIKESHI, LSM6, ENPP4, KDM6B, HBD, ARMC8, MIS12, HADHA, IKZF2, MPP7, BLOC1S5, CD6, RALGAPB, SEC11A, SLC25A12, VPS52, ABAT, ECHS1, MT-CO1, FOXK1, UBXN6,
BACH2, NIPBL, HIP1R, DYNLL2, PPTC7, PTRHD1, ANO6, AHCYL1, IFIT1B, CFAP20, MATK, CHD3, LSM2, PDS5B, ZNF384, AGMAT, ACTA1, KGD4, RRN3P2, BANF1, ARID2, ANKRD44, HMGA1, CUL5, AKT1,
TARS3, PTGES2, GPD1L, MDP1, SELENOS, CD2AP, AGPAT5, PEF1, TBC1D17, RAD50, PURB, METTL2A, LEF1, PTPN6, GNPDA2, MYO5A, MACROH2A1, VPS33A, DHRS7, MBP, BCOR, TBCB, SDHD, STXBP2, NDUFS1,
HDHD3, HSD17B10, RAPGEF1, SNX2, LANCL2, NDUFA5, BCL2L13, CBX8, PHKA2, RCAN3, PIGT, COXFA4, STAP1, NADK2, THNSL1, LNPEP, CHD2, GIT1, APAF1, PCCB, RAD21, SETDB1, CCNY, CAND1, SPCS2,
CHTOP, AUH, BCAT2, PPP6R1, NUCB2, MT-ATP8, RDH13, ETFB, SOD2, GNS, GNG2, PEBP1, PTPRCAP, NFKBIB, THAP11, ZNF787, FGFR1OP2, SLC9A6, CYBC1, C2CD5, NSFL1C, CD320, ARL6IP5, PLCL2, UBLCP1,
UQCRC1, PDCD10, LPXN, NUMA1, LMNB2, NCOA5, CREBBP, ARB2A, TTC19, PPP1R12A, ZFAND1, HDDC2, SSB, ATF1, DSG1, TMED7, PRKAR2A, LBR, NDUFB3, CCAR2, MIPEP, EMB, ETFA, H3C13, SERPINB10,
CXXC1, TSPAN14, TAF7, CSK, ALG3, PPM1B, LCP2, JADE2, FBH1, PPP6C, STIM1, PTBP3, DIAPH3, PRMT9, MAP4K4, NDUFB8, BAX, HLA-DRA, NEDD8, FNBP1, CDS2, CAPZA1, FAHD1, RPS6KB1, DNPEP,
PRPS1, NTPCR, TXNDC12, PRKAR1B, NCK1, PCYOX1L, TCIRG1, SEC62, PIP4K2B, SMARCB1, CENPB, VTA1, CD27, TOMM40L, NHEJ1, PLEKHF2, CBR4, ETFDH, RALY, COX7A2P2, HNRNPR, UBA1, MPV17, XRCC6, CELF2,
CPNE3, HBB, RHOG, MAP1S, LSM4, LCLAT1, PPOX, ARID1B, YY1, TLR9, CENPC, RORC, CARD19, NEK7, HNRNPUL2, TMED5, TBC1D13, SUMO3, CNPY3, SNAPIN, NDUFA8, NIN, HDHD5, PRPSAP1, HSDL1,
DFFA, PRDX6, DPF2, NQO2, PDLIM5, TMED7-TICAM2, TSLIG3B, ASH2L, STRN, EPS15L1, SDR39U1, CHD5, PURA, SBSN, ESYT2, BORCS7, STX17, CTDSPL2, MMAA, KAT7, MT-ND1, ESYT1, DLST, ASAP1, STK26,
TMED1, NAXE, NDUFA6, PLGRKT, SYNJ2BP, TMX3, COMMD5, SNX3, SUN1, MORC3, SQOR, NSF, OAS1, USP5, AP2M1, ARHGEF7, NDUFS4, VRK3, CDK3, SEC23A, LRRC47, PLPBP, DDX39B, USP9X, SLC25A40,
HBE1, RNF13, STRIP1, EEFSEC, OTUB1, SMARCE1, AGK, GATD3, RDH14, MYO18B, HDAC4, PTPN12, ARAF, NDUFV1, CDC42SE2, ARPC2, FOSL1, LDHB, H3C14, QKI, IL7R, WDR5, NUBP1, PIGS, SPCS3,
COX5B, GLYR1, IST1, SNU13, XPC, SDHC, TRAPPC9, FCHO1, UQCRQ, MAP3K2, METTL18, FKBP1A, ARHGAP27, TMEM245, MORC2, SIRT5, TAOK3, VPS26C, BCL2, ANP32B, NDUFB10, TFCP2, TUBA4A, GSTM3, KRT2,
PARS2, CPNE1, RAB11B, CEP135, PLEC, SP1, PPP1R12C, MPLKIP, CRELD1, UGGT1, PDHB, TMPO, RUFY1, CORO7, CREB1, PPP2R5E, PDPR, EPM2AIP1, NDUFS6, RALGAPA1, CHURC1-FNTB, ATP5MG, FERMT3, GNB2, ARID5B,
TAF4, TFEB, GABPB1, TARDBP, MAVS, OTULINL, SACM1L, CD44, ALG11, LIMD2, PSD4, PAFAH1B1, PCNT, CEMIP2, CALML5, USP47, EWSR1, TRAT1, STAT5A, TRAPPC10, ITSN2, CA1, NIPSNAP2, FNTA, SLC25A20,
PHPT1, MAZ, DNM3, HIBCH, SART3, COMMD10, OXSM, PRCP, DEK, EFR3A, DOCK10, RAB24, LSM8, RBM15B, NECAP1, LIPA, DIAPH1, IVD, CD47, PITPNM1, NCOR1, PRKRIP1, ATG5, PDHA1, KRT6C,
PPA2, COX6B1, PPIL3, FMR1, SMARCA2, STAG2, ERGIC1, XRCC5, RASSF3, CCAR1, PPM1F, PTPRC, SAP130, HADH, ACYP2, POLR2M, HNRNPA3, PGM1, NDUFA2, NUFIP1, LYPLAL1, ACADSB, FAM32A, FLII, TMEM43,
CWF19L2, SHC1, TRAF4, PCYOX1, ADPRS, MAPKAPK2, CNST, NAA16, UBA3, PGK1, GAK, AP4S1, DDX23, DENND4A, SAE1, PITHD1, ANPEP, PAK2, NME3, CCDC93, RNF113A, SFXN2, CENPV, SCAMP1, NTHL1,
LYPLA2, GOLGA3, IFIT1, PSMB10, PBRM1, APOO, CTSA, RPS6KA4, ACSF2, VEZF1, RHOF, ALG6, NDUFA3, MTRES1, ECHDC1, PPCS, COQ9, HK1, IDH3G, ACOT13, RABL6, CBFB, TBC1D9B, KRT6B, PHF23,
TOR1AIP1, AKR1A1, ACADS, VPS39, CLPTM1L, UQCR10, SMARCD2, DGAT1, SUCLG1, MSI2, CISD1, WDR82, LMAN2, SCCPDH, CD7, MYH14, ACADVL, ACIN1, SMAD4, SLC25A46, H3C15, NRAS, RASSF5, CEP290, COQ8A,
VIM, RHOH, NUDT19, FNTB, RMND1, ZFP91, RHOA, CDIPT, LMNB1, TAF6, ALDH5A1, H6PD, PDCD6, EIF4A2, SIN3A, ZNF143, IRAG2, GCC1, STK24, NDUFS5, GABPA, HAGH, ACADM, ATRX, IBA57,
SARNP, KRT6A, SEC22B, MAP2K1, GCDH, ATL3, SLC7A6, PHC3, NDUFV2, NLRC3, PITPNC1, PRRC1, DOCK8, DPP7, UQCRC2, HSDL2, CEP57, MPP1, DBNL, PRAG1, TTC39C, SMARCC2, FBLL1, UBTF, NUCKS1,
APMAP, CHMP1A, MT-ND4, UQCRB, PANK2, RHOT1, SDHA, NDUFA12, WNK1, DNAH8, DSP, OSBPL8, LRRFIP1, PRG4, MCCC1, PDK3, KAT8, TIA1, TAF5, PRKCA, TATDN1, TRAPPC1, NDUFA9, GNB1, COX6C,
PTEN, DTNBP1, SCLY, BRD7, ASPSCR1, DNAJC8, UBE2V2, NDUFB7, C2, USP24, TMEM205, TMBIM6, RTCB, SNF8, CNOT7, UBA2, SELENOF, KAT6A, TRNT1, COX7A2, MSN, SDHB, STK4, DDX17, TFAM,
BCKDHA, FXN, PGRMC2, ACSF3, NUDT3, NDUFB5, HMG20A, ODF2, VPS36, METTL2B, MACROH2A2, UBE2N, HTATSF1, HPF1, MMUT, CARMIL2, NRM, YY2, CTCF, ITPRIP, RRN3, GPR183, EGLN1, MTMR1, TDG,
NDUFB4, RABEP2, NDUFB9, SRSF1, ATP5MGL, GNAS, FKBP1C, BTF3L4, COX7A2L, DRAP1, SP3, GIT2, UFC1, MOGS, PRKCSH, HOOK1, STAG1, UNC13D, MIOS, AGPAT3, VPS28, TSSC4, ABHD10, NDUFA11, NDUFS7,
SIKE1, LACTB, PDK1, FIS1, DDI2, NDUFS8, CTBP1, IGF2BP2, CLN6, ZNF148, HADHB, UXS1, VPS11, GMEB1, SRSF4
